# pyridoxal kinase activity

Organism: Candida tropicalis MYA-3404
Source: Gene Ontology annotations
Aspect: molecular function
Evidence codes: IEA electronic annotation

Catalysis of the reaction: ATP + pyridoxal = ADP + pyridoxal 5'-phosphate.

Genes annotated directly (2):
- BUD16 (putative pyridoxal kinase): enables, IEA
- CTRG_02862 (putative pyridoxal kinase): enables, IEA

Identifier: GO:0008478
Parent terms: is a kinase activity; is a phosphotransferase activity, alcohol group as acceptor
